Gene list: Platelet Activation via Adhesion Molecules
Species: Homo sapiens
Database: Enrichr library Elsevier Pathway Collection
Set type: genes taking part in a curated pathway
Resource: http://www.transgene.ru/disease-pathways/

Genes (66):
AKT1, APBB1IP, ARHGAP35, BCAR1, BRAF, CD40LG, CDC42, CXCL8, F3, FCER1G, FYN, GP1BA, GP1BB, GP5, GP6, GP9, GRB2, HBEGF, IL6, IQGAP1, ITGA2, ITGA2B, ITGA6, ITGB1, ITGB3,
ITPR1, LAT, LCP2, LYN, MAP2K1, MAP2K2, MAP2K6, MAP3K1, MAPK1, MAPK14, MAPK3, MYLK, NOS3, PDPK1, PIP5K1C, PLCG1, PLCG2, PRKCA, PRKG1, PTK2, PTK2B, PTPRJ, PXN, RAC1, RAF1,
RAP1A, RHOA, ROCK1, SNAP23, SOS1, SRC, STX4, SYK, TLN1, TNF, TNS1, VAMP8, VAV1, VCL, VWF, WAS
